GO term: oxidoreductase activity, acting on a sulfur group of donors, disulfide as acceptor
Species: Candida tropicalis MYA-3404
Database: Gene Ontology annotations
Description: Catalysis of an oxidation-reduction (redox) reaction in which a sulfur-containing group acts as a hydrogen or electron donor and reduces disulfide.
Identifier: GO:0016671
Synonyms: oxidoreductase activity, acting on sulphur group of donors, disulphide as acceptor
Parent terms: is a oxidoreductase activity, acting on a sulfur group of donors
Child terms with annotated genes: phosphoadenylyl-sulfate reductase (thioredoxin) activity (1); peptide-methionine (S)-S-oxide reductase activity (1); peptide-methionine (R)-S-oxide reductase activity (1)
Aspect: molecular function
Evidence codes: IEA electronic annotation

Genes annotated directly (1):
- ERO1 (ER oxidoreductin): enables, IEA

Further genes annotated to more specific terms (3):
CTRG_04405, MET16, MXR1
